negative regulation of smoothened signaling pathway involved in ventral spinal cord patterning (GO:0021914)
Mus musculus, miEAA, GO Annotations indirect mature

microRNAs (11):
mmu-miR-124-3p, mmu-miR-181b-5p, mmu-miR-5135, mmu-miR-132-3p, mmu-miR-377-3p, mmu-miR-26a-5p, mmu-miR-1912-3p, mmu-miR-181c-5p, mmu-miR-139-5p, mmu-miR-181d-5p, mmu-miR-181a-5p
